PMC6495170 F2
Homo sapiens, Enrichr library PFOCR Pathways 2023

Study: PMC6495170
Set type: genes read from a pathway figure of a published paper
Resource: https://pfocr.wikipathways.org/

Genes (10):
- CERS1 (ceramide synthase 1)
- CERS2 (ceramide synthase 2)
- CERS3 (ceramide synthase 3)
- CERS4 (ceramide synthase 4)
- CERS5 (ceramide synthase 5)
- CERS6 (ceramide synthase 6)
- DES (desmin)
- GALC (galactosylceramidase)
- SMS (spermine synthase)
- SMS-PS
